endoplasmic reticulum stress-induced pre-emptive quality control
Canis lupus familiaris, Gene Ontology annotations

The response to endoplasimic reticulum stress in which nascent proteins are degraded by attenuation of their translocation into the ER followed by rerouting to the cytosol without cleavage of the signal peptide, and subsequent degradation by the proteasome.

Identifier: GO:0061857
Synonyms: ER pQC; ER stress-indiced pre-emptive quality control
Parent terms: is a response to endoplasmic reticulum stress
Aspect: biological process
Evidence codes: IEA electronic annotation

Genes annotated directly (2):
- VCP (valosin containing protein): involved in, IEA
- BAG6 (BAG cochaperone 6): involved in, IEA
